ALKBH3
Homo sapiens, Harmonizome dataset Pathway Commons Protein-Protein Interactions

alkB, alkylation repair homolog 3 (E. coli). The Escherichia coli AlkB protein protects against the cytotoxicity of methylating agents by repair of the specific DNA lesions generated in single-stranded DNA. ALKBH2 (MIM 610602) and ALKBH3 are E. coli AlkB homologs that catalyze the removal of 1-methyladenine and 3-methylcytosine (Duncan et al., 2002 [PubMed 12486230]).[supplied by OMIM, Mar 2008] (NCBI Entrez Gene Database, 221120)

Link: http://www.ncbi.nlm.nih.gov/gene/221120
Set type: interacting protein
Association: protein-protein associations from low-throughput or high-throughput protein-protein interaction data
Measurement: association by data aggregation

Genes (3):
SRPK1, SRPK2, ZDHHC17
